# Odontogenic Cysts

Organism: Mus musculus
Source: Rat Genome Database disease ontology annotations
Evidence codes: IMP mutant phenotype

Cysts found in the jaws and arising from epithelium involved in tooth formation. They include follicular cysts (e.g., primordial cyst, dentigerous cyst, multilocular cyst), lateral periodontal cysts, and radicular cysts. They may become keratinized (odontogenic keratocysts). Follicular cysts may give rise to ameloblastomas and, in rare cases, undergo malignant transformation.

Genes annotated directly (1):
- Smad4 (SMAD family member 4): IMP PMID:19703995

Further genes annotated to more specific terms (12):
Ptch2, Pth, Ptch1, Gli1, Ccr2, Ccl2, Ccl7, Shh, Sufu, Smo, Wbp1l, Gli2

Identifier: DOID:9002504
Synonyms: Keratocyst; Keratocysts; Odontogenic Cyst
Parent terms: is a Jaw Cysts
Child terms with annotated genes: nevoid basal cell carcinoma syndrome (9); Periodontal Cyst (3)
